# hematopoietic or lymphoid organ development

Organism: Xenopus laevis
Source: Gene Ontology annotations
Aspect: biological process
Evidence codes: IEA electronic annotation

The process whose specific outcome is the progression of any organ involved in hematopoiesis (also known as hemopoiesis) or lymphoid cell activation over time, from its formation to the mature structure. Such development includes differentiation of resident cell types (stromal cells) and of migratory cell types dependent on the unique microenvironment afforded by the organ for their proper differentiation.

Genes annotated directly (1):
- ltbr.L (lymphotoxin beta receptor L homeolog): acts upstream of or within, IEA

Further genes annotated to more specific terms (1):
- tcf21.L (transcription factor 21 L homeolog)

Identifier: GO:0048534
Synonyms: haematopoietic or lymphoid organ development; haemopoietic or lymphoid organ development; hemopoietic or lymphoid organ development
Parent terms: is a animal organ development; part of immune system development
Child terms with annotated genes: spleen development (1)
